Organism: Homo sapiens
Source: ChEA3 tissue library, heart
Content: genes co-expressed with the factor in samples of this tissue

Co-expressed genes (300):
RHOD, PWWP2B, MZT2B, CDK2AP2, CLTB, MCRIP2, CIAO2B, SSNA1, CCDC107, ATG4D, AIP, GADD45GIP1, TUSC2, RP11-309L24.6, COMTD1, ZNF865, RPS19BP1, HSPB1, MBD3, ZNF358, HSPB1P1, PHETA1, PRADC1, MZT2A, FAM89B,
TUBA3E, AL513523.1, AL513523.2, AURKAIP1, ENTPD6, POLR2J, DOK7, GAS2L1, ZNF524, MRPL41, PAM16, MRPL12, FBXL15, CPTP, ZNF768, MRPS18A, CSDC2, ATP5F1D, NDUFB7, NDUFA13, DNAJB2, MYPOP, RNF208, INAFM1, POMC,
FBRSL1, SLX9, A4GALT, ZNF787, MAF1, ESRRA, AVPR2, MARCHF9, MCRIP1, PNMT, USF2, TSSC4, NENF, ZNF541, SOX18, MRPS24, CHADL, GTPBP6, TESK1, DUSP26, EMC6, MAP1LC3A, NDUFB2, KANK3, SLC6A8,
MMP23B, VPS4A, BCL7B, HSF1, CHCHD10, PCBP4, DOHH, SIGIRR, BORCS6, HSPB2-C11orf52, LSM10, CEBPB, DMPK, MCAT, LCN6, CDC37L1, NR1H2, FAM3A, ECI1, DCXR, COX6A2, TP53I13, DGCR6L, MRPL38, FASTK,
NRTN, TUBB4B, GYPC, CCND3, NDUFB11, ANKRD9, MAP2K3, ITPK1, CISD3, PLEKHF1, KRT10, NDUFA11, SELENOW, ANTKMT, NDUFAF8, HPCAL1, SLC2A4RG, GLRX2, CENPB, COX4I1, FIZ1, MICOS13, TFEB, INSYN1, MIGA2,
DYNC2I2, EEF1A2, INTS15, SGTA, HMOX2, SERP2, TMEM204, TLE5, FBXW5, KCNK7, ZNF579, RP11-216L13.16, HSPBP1, CIAO3, IFRD2, S1PR4, GTF3A, RABEP2, TMEM81, MSRB2, HAPLN2, RAMP1, CNN1, COX5B, PRIMA1,
ITPKA, EFNA1, TPRN, MRPL34, UBL4A, HSPB2, VPS28, GPSM1, SLC66A2, RPP25L, UQCRQ, FO538757.1, TUBA3D, SPR, NME3, PPDPF, NAA38, SLC39A3, FLOT1, TCF15, PPP1R12C, ECSIT, EXOC3L1, MRPL23, KLHDC8B,
NDUFS8, UBALD1, ALKBH7, BTBD6, DPP7, PGP, HIGD2A, B3GALT4, SMIM29, MRPL24, ATP5MC1, NDUFB8, HRAS, CRYAB, CHLSN, TNNI3, NDUFA8, COX6B1, ACADS, EGFL7, FBXW4, STX10, LIN7B, CDC34, AGPAT2,
MRPL54, MAP3K10, LRP3, ANKRD2, TMEM203, UCK1, HES4, CLEC3B, TAMALIN, LYL1, INPP5K, UQCR11, GIT1, POU2AF3, LAMTOR1, FKBP2, WDR83OS, SHISA4, SELENOK, UQCC2, TST, CTDSP1, NDUFS5, GPIHBP1, ZMAT5,
JOSD2, UXT, MRPL28, MRPL40, METTL26, PHF1, ZNF219, HAX1, SRF, SURF1, LYSMD4, TMEM109, GPC1, ECH1, PTPRCAP, NKAPL, SMG5, SMDT1, ST3GAL4, BAD, SDHAF1, CTSH, ZBTB42, FXYD1, S100A1,
PIM3, MMP28, PFDN6, PTGES2, THEM6, SCAND1, MACROD1, MPND, PSMB10, AC110615.1, PDCD1, TIMM17B, MARCHF2, HPR, UBTD1, ELOB, REXO1, URM1, DUS1L, CUEDC1, RP11-2C24.9, FXR2, RPSAP70, TPSB2, FAM131C,
CLPP, PIN1, COX14, NUDT16L1, NAXE, DUSP8, MRPS12, REX1BD, CCDC85B, SIVA1, LMAN2L, PREB, ACOT8, SHARPIN, SPSB3, CTU2, MRPS26, NALF2, ZFTRAF1, TPSD1, SIRT6, SELENOO, ABHD8, SPRYD3, LIMS2

Transcription factor: SCX (scleraxis bHLH transcription factor)
